Disease: Neurodevelopmental Disorder with Impaired Intellectual Development, Hypotonia, and Ataxia
Species: Homo sapiens
Database: Rat Genome Database disease ontology annotations
Description: NEDIDHA is caused by homozygous or compound heterozygous mutation in the DOCK3 gene (603123) on chromosome 3p21. (OMIM)
Identifier: DOID:9002933
Synonyms: NEDIDHA
Parent terms: is a intellectual disability; is a Neurodevelopmental Disorders; is a Ataxia; is a Muscle Hypotonia
Evidence codes: IAGP association of genotype and phenotype

Genes annotated directly (1):
- DOCK3 (dedicator of cytokinesis 3): IAGP from ClinVar; IAGP from OMIM; IAGP from ClinVar PMID:19344873; 2 more
